Regulator: NR4A2 (nuclear receptor subfamily 4 group A member 2)
Species: Homo sapiens
Database: RegNetwork

Targets (12):
APOM, CDKN1C, COPS5, CRH, CXCL8, MMP1, PIAS4, RPS6KA1, RXRA, RXRB, SLC6A3, VHL
